Organism: Mus musculus
Source: Rat Genome Database disease ontology annotations
Evidence codes: IEP expression pattern; IMP mutant phenotype; ISO sequence orthology

Genes annotated directly (60):
- Mt1 (metallothionein 1): IEP PMID:8110467
- Alox5ap (arachidonate 5-lipoxygenase activating protein): ISO PMID:12490039
- Tgfb1 (transforming growth factor, beta 1): IEP PMID:20220550; ISO PMID:18245268; ISO PMID:18353229
- Ttpa (tocopherol (alpha) transfer protein): ISO PMID:12448818
- Sod2 (superoxide dismutase 2, mitochondrial): ISO PMID:2001291
- Tacr1 (tachykinin receptor 1): IMP PMID:19633070
- Ahr (aryl-hydrocarbon receptor): ISO from CTD PMID:23337360
- Scgb1a1 (secretoglobin, family 1A, member 1): IEP PMID:9555576
- Nos3 (nitric oxide synthase 3, endothelial cell): ISO PMID:17937862
- Ass1 (argininosuccinate synthetase 1): ISO PMID:20805789
- Nqo1 (NAD(P)H dehydrogenase, quinone 1): ISO PMID:21551015
- Il18 (interleukin 18): ISO PMID:19672068
- Lpcat1 (lysophosphatidylcholine acyltransferase 1): ISO PMID:23100171
- Igf1 (insulin-like growth factor 1): severity, ISO PMID:17697625
- Got1 (glutamic-oxaloacetic transaminase 1, soluble): ISO PMID:20049628
- Mt3 (metallothionein 3): ISO PMID:15680347
- Fadd (Fas associated via death domain): ISO PMID:19107989
- Pdgfrb (platelet derived growth factor receptor, beta polypeptide): ISO PMID:15722379
- Brip1 (BRCA1 interacting protein C-terminal helicase 1): IEP PMID:18948842
- Pdgfra (platelet derived growth factor receptor, alpha polypeptide): ISO PMID:15722379
- Sftpb (surfactant associated protein B): IEP PMID:10502556; ISO PMID:11472975
- Sftpa1 (surfactant associated protein A1): ISO PMID:11472975; ISO PMID:16620381
- Tnc (tenascin C): IEP PMID:17001473
- Pdpn (podoplanin): ISO PMID:12922978
- Bmp4 (bone morphogenetic protein 4): ISO PMID:23236544
- Edn1 (endothelin 1): ISO PMID:20589171
- Cdkn1a (cyclin dependent kinase inhibitor 1A): IEP PMID:9476904; ISO PMID:18082050
- Plcd1 (phospholipase C, delta 1): ISO PMID:12850505
- Tnfrsf1a (tumor necrosis factor receptor superfamily, member 1a): ISO from CTD PMID:10781441
- Cflar (CASP8 and FADD-like apoptosis regulator): ISO PMID:19107989
- Igfbp2 (insulin-like growth factor binding protein 2): ISO PMID:16288470
- Cyp1a1 (cytochrome P450, family 1, subfamily a, polypeptide 1): IEP PMID:15123765; ISO from CTD PMID:24893714; ISO PMID:8267628
- mt-Cytb (cytochrome b, mitochondrial): ISO PMID:18481000
- Asl (argininosuccinate lyase): ISO PMID:20805789
- Il6 (interleukin 6): ISO PMID:20663297
- Cdk4 (cyclin dependent kinase 4): ISO PMID:18082050
- Mmp9 (matrix metallopeptidase 9): IMP PMID:18658276; ISO PMID:15128910
- Mt2 (metallothionein 2): IEP PMID:8110467
- Fas (Fas cell surface death receptor): ISO PMID:19107989 | susceptibility, IMP PMID:19107989
- Mc1r (melanocortin 1 receptor): IEP PMID:8110467
- Sftpd (surfactant associated protein D): ISO PMID:11472975; ISO PMID:18635887 | resistance, IMP PMID:17158597
- Tnf (tumor necrosis factor): IMP PMID:8679214
- Arg1 (arginase, liver): ISO PMID:9688940
- Sod3 (superoxide dismutase 3, extracellular): ISO PMID:16100289
- Cxcl2 (C-X-C motif chemokine ligand 2): IEP PMID:20220550
- Sftpc (surfactant associated protein C): ISO PMID:11472975
- Icam1 (intercellular adhesion molecule 1): IEP PMID:20237791
- Nsf (N-ethylmaleimide sensitive fusion protein): treatment, ISO PMID:23995663
- Mc2r (melanocortin 2 receptor): IEP PMID:8110467
- Ager (advanced glycosylation end product-specific receptor): ISO PMID:17343756 | treatment, ISO PMID:22883037
- Mmp2 (matrix metallopeptidase 2): ISO PMID:15128910
- Plau (plasminogen activator, urokinase): ISO PMID:19099788
- Ccn4 (cellular communication network factor 4): treatment, ISO PMID:23481549
- Irak4 (interleukin-1 receptor-associated kinase 4): IMP PMID:15622543
- Ace (angiotensin I converting enzyme): ISO PMID:21791939
- Alox5 (arachidonate 5-lipoxygenase): ISO PMID:12490039
- Timp1 (tissue inhibitor of metalloproteinase 1): ISO PMID:15128910
- Bnip3 (BCL2/adenovirus E1B interacting protein 3): ISO PMID:20157446
- Arg2 (arginase type II): ISO PMID:9688940
- Bdnf (brain derived neurotrophic factor): ISO PMID:15821016

Further genes annotated to more specific terms (9):
Elane Hmox1 Nqo2 Pdgfb Mir21a Xdh Fgf2 Ptch1 Shh

Disease: Hyperoxia
An abnormal increase in the amount of oxygen in the tissues and organs.
Identifier: DOID:9007480
Synonyms: Hyperoxias
Parent terms: is a Respiratory Signs and Symptoms
Child terms with annotated genes: Hyperoxic Lung Injury (12)
